Top 500 down genes for SARS-CoV-2 late-stage infection in human male blood from GSE161731
Homo sapiens, Enrichr library COVID-19 Related Gene Sets 2021

Study: GSE161731
Set type: gene sets from coronavirus studies: infection signatures, host interactors and screen hits
Resource: https://maayanlab.cloud/covid19/

Genes (496):
ABCA5 ABHD13 ABHD3 ACAP2 ACSL4 ADAM10 ADAM17 AFF1 AKAP10 AKAP9 ALCAM ALG13 AMN1 ANAPC4 ANGEL2 ANKRD12 ANKRD44 ANKRD49 AP1S2 AP5M1 APOL6 APPBP2 ARAP2 ARGLU1 ARID4A
ARID4B ARL14EP ASNSD1 ATAD2B ATG12 ATL3 ATM ATP11B ATP11C ATP2B1 ATRX ATXN7 BAZ1A BAZ2B BBIP1 BCL2A1 BCLAF1 BIRC2 BIRC3 BLOC1S6 BLTP1 BOD1L1 BPTF BRWD1 BRWD3
BTAF1 BTBD1 C1GALT1 C2CD5 CAPZA1 CAPZA2 CARD8 CASP3 CBX3 CCAR1 CCDC186 CCDC82 CCDC88A CCNL1 CCNT2 CCSAP CD164 CD46 CD47 CDC50A CEBPZ CEP192 CEP57 CEP85L CEP95
CERT1 CGGBP1 CHD1 CHD9 CHMP5 CHORDC1 CLEC2B CLEC2D CLEC7A CLK1 CLK4 CLNS1A CMPK1 CMTM6 CNOT6L CNTRL COA5 COG3 COMMD6 COPS2 COPS8 COX6C COX7B COXFA4 CRBN
CREB1 CREBRF CREBZF CSGALNACT2 CUL4B CYLD DAPP1 DCAF13 DCP2 DDX3X DDX3Y DDX5 DDX60L DEK DHX15 DHX36 DICER1 DIP2A DMTF1 DMXL2 DNAJB14 DNAJC10 DOCK11 DPH5 DPP8
EEF1B2 EIF1AX EIF4A2 EIF5 ELK4 ELMOD2 ERBIN ERGIC2 EVI2A EXOC1 EXOC6 FAM111A FAM204A FAM76B FAM8A1 FAM91A1 FAR1 FAS FBXO11 FEM1B FKBP3 FMR1 FNDC3B FRYL FYB1
GCC2 GCH1 GIMAP2 GLRX GNL3 GOLGA4 GOLGA8B GPATCH2L GPBP1 H1-3 HAT1 HERC4 HINT1 HMGN3 IDI1 IFNGR1 INO80D INTS6L IRAK4 IREB2 ITGA4 ITPR2 ITSN2 JAK2 JMJD1C
KIDINS220 KIF5B KLHL8 KLHL9 KMT2C KRCC1 KRR1 KTN1 LAMTOR3 LARP1B LARP7 LNPEP LPAR6 LPGAT1 LRRK2 LSM8 LTN1 LUC7L3 LYST MAN1A2 MAP3K1 MAP3K2 MARCHF1 MARCHF6 MBNL1
MED13 MED28 MEF2A MIER1 MITD1 MOB1B MON2 MORC3 MRE11 MRPL3 MRPL50 MSL3 MYCBP2 MYSM1 N4BP2L1 N4BP2L2 NAA25 NBN NDUFA5 NDUFB1 NECAP1 NEMF NFAT5 NHLRC3 NIN
NIPBL NKTR NOP58 NR3C1 NRAS NUDT21 NUFIP2 ODR4 OGA OGFRL1 OGT OPA1 ORMDL1 OTUD4 PAIP1 PAPOLA PCF11 PCMTD1 PDE7A PDS5A PGGT1B PHC3 PHF20L1 PHF5A PHIP
PIK3CA PIKFYVE PKN2 PNISR PNPLA8 PNRC2 PPIG PPIL3 PPP1CB PPP1R12A PPP1R21 PPP4R2 PPP4R3A PPP4R3B PPP6R3 PPTC7 PPWD1 PRKAB2 PRKACB PRP4K PRPF39 PRPF40A PSMA4 PSMC6 PTAR1
PTPN11 PTPN2 PTPRC PUM2 PYROXD1 RAB12 RAB3GAP2 RAB8B RABEP1 RABGGTB RAD50 RANBP2 RAP1B RAP2C RASA2 RB1CC1 RBAK RBBP6 RBIS RBM25 RBM39 RBM41 RBM44 RBMS1 RC3H1
RC3H2 RECQL RELCH RESF1 RGS18 RHOQ RHOT1 RICTOR RIF1 RLIM RNPC3 RO60 ROCK1 ROCK2 RPL11 RPL23 RPL26 RPL27 RPL31 RPL34 RPL35A RPL39 RPL7 RPL9 RPS15A
RPS17 RPS24 RPS27L RPS3A RPS6KA3 RPS7 RSF1 RSL24D1 RSRP1 RWDD1 S100A8 SACM1L SAMD9 SAMD9L SAR1B SCAF11 SCLT1 SEL1L SEM1 SENP6 SERINC1 SETX SF3B1 SH2D1A SHLD2
SHOC2 SLC25A46 SLC30A9 SLC35A1 SLC38A2 SLFN5 SLK SLMAP SLU7 SMARCA5 SMC4 SMCHD1 SMG1 SNRPG SNX13 SNX14 SP110 SP3 SPATA13 SPOPL SREK1IP1 SRP9 SRSF1 SRSF10 SRSF11
SRSF2 SRSF6 SRSF7 SS18 ST8SIA4 STAG2 STK17B STT3B STX2 STX7 SVIP TAF1D TAF7 TAF9 TANK TAOK1 TAP2 TASOR TAX1BP1 TBC1D15 TBC1D23 TBK1 TC2N TCEAL9 TENT2
TET2 TFEC TGFBR1 THAP12 TIA1 TIMM8B TM9SF3 TMA7 TMED5 TMEM123 TMEM126B TMEM167A TMEM168 TMEM260 TMF1 TMOD2 TMX1 TMX3 TNPO1 TOMM7 TPT1 TRAPPC6B TRAPPC8 TRIM33 TRIP11
TRMT13 TSNAX TTC14 TTN U2SURP UBA3 UBA6 UBE2V2 UBE2W UBXN4 UFM1 UGCG UHMK1 UHRF2 UQCRB USP15 USP16 USP24 USP33 USP34 USP47 USP9Y USPL1 UTRN VAMP7
VBP1 VCAN VCPIP1 VCPKMT VPS13B VPS13C VPS29 VPS50 WASHC4 WDR75 WSB1 XPO1 XRN1 ZBED5 ZBTB37 ZC3H11A ZC3H15 ZDHHC17 ZEB2 ZFAND1 ZFC3H1 ZFYVE16 ZMAT1 ZNF12 ZNF22
ZNF224 ZNF226 ZNF230 ZNF24 ZNF26 ZNF267 ZNF292 ZNF333 ZNF33A ZNF397 ZNF451 ZNF493 ZNF518A ZNF585B ZNF638 ZNF761 ZNF780A ZNF83 ZNF91 ZRANB2 ZZZ3
